microRNA set: NONHSAG040781
Species: Homo sapiens
Database: miEAA, NPInter mature

microRNAs (14):
- hsa-miR-299-3p
- hsa-miR-30e-3p
- hsa-miR-7-2-3p
- hsa-miR-30b-3p
- hsa-miR-1197
- hsa-miR-200c-3p
- hsa-miR-4306
- hsa-miR-665
- hsa-miR-361-3p
- hsa-miR-4644
- hsa-miR-30d-3p
- hsa-miR-3184-3p
- hsa-miR-185-3p
- hsa-miR-423-5p
